Organism: Sus scrofa
Source: Gene Ontology annotations
Aspect: cellular component
Evidence codes: IEA electronic annotation; ISS sequence or structural similarity

Genes annotated directly (2):
- INHA: part of, IEA
- INHBA: part of, ISS; IEA

GO term: inhibin A complex
Heterodimeric hormone composed of an inhibin alpha subunit complexed with an inhibin beta-A subunit.
Identifier: GO:0043512
Parent terms: is a inhibin complex
